Organism: Homo sapiens
Source: DSigDB
Evidence: ChEMBL activity

Targets (3):
- ALDH1A1 (aldehyde dehydrogenase 1 family member A1): Potency 1122.0 nM
- CYP2C19 (cytochrome P450 family 2 subfamily C member 19): Potency 25118.9 nM; AC50 25118.9 nM
- CYP3A4 (cytochrome P450 family 3 subfamily A member 4): AC50 1000.0 nM; Potency 1000.0 nM

Compound: monastrol
